# idiopathic steroid-sensitive nephrotic syndrome

Organism: Homo sapiens
Source: GenCC gene-disease validity submissions

Genes (1):
- CENPI (centromere protein I): limited (x-linked, Ambry Genetics)

Identifier: MONDO:0019067
